JUN (Jun proto-oncogene, AP-1 transcription factor subunit) (part 5 of 11)
Homo sapiens, GTRD 20.06

Method: at least one ChIP-seq meta-cluster of the factor in the promoter, -1000 to +100 bp from the transcription start site

Bound genes, continued:
P3H1, RNA5SP439, HLA-DPB1, ENSG00000213110, FERMT2, AC007686.3, LOC103344931, AL662884.1, KLF16, SSB, BCL2L1-AS1, AC117394.2, CKAP2L, GIMAP6, LST1, ENSG00000273398, CEP97, ZFYVE21, SPEF2, AC092068.1, Z93930.3, LINC01111, SNHG25, AC112236.2, ENSG00000241456,
LMNB2, ENSG00000260493, ENSG00000250061, APOBEC3C, ENSG00000206120, SLC9B2, MYRIP, IKZF5, PLA2G4E-AS1, AC007375.3, MIR4276, SULT1A1, ENSG00000270336, AC079610.1, BID, TUBB3, JAM2, GNAI1, RPL14, ENSG00000279063, MIATNB, HNRNPDL, ENSG00000258999, TOPAZ1, AP002336.2,
ANAPC7, GCFC2, LINC00670, RN7SKP110, TOP1MT, AFAP1-AS1, ENSG00000255327, TMEM230, ARID5A, CYP2R1, ZBED3-AS1, TRPC4, MIR4638, MIR3680-1, SNORA56, LOC101929566, SAMMSON, RNU6-513P, RPS6P24, ASS1P13, MLST8, MIR99AHG, ENSG00000278441, SPAG17, AC005614.1,
ZNF426-DT, ENSG00000237687, SHBG, LINC02284, ZNF749, ENSG00000280154, SAP18P1, PLPP1, GATA2, MRPL57, TRPS1-AS1, TBX1, TRAK1, FCAMR, PSMB9, ENSG00000260657, AC026124.2, ENSG00000283010, ENSG00000255515, STX1A, LOC102724159, SNORD118, NUP42, ENSG00000226945, AC006504.7,
ACSM3, UBE2D4, SLC39A14, ENSG00000278400, LRRC45, ENSG00000214815, MAU2, MAN1C1, LINC02303, ENSG00000224032, ZBTB7B, PRPF3, SLC2A4RG, LINC00486, PDE8B, LY6K, LBP, MYOM2, SHISA6, GATA5, RNPC3-DT, H2BC27P, MARCHF4, GLYR1, MIRLET7E,
LIG4, ANKRD20A11P, RN7SL762P, AC012358.1, USP44, ENSG00000272525, IMPG1, CCNYL1, SRPX2, LINC02056, LINC02014, PPP1R36, AL121988.1, LFNG, NALCN-AS1, SLPI, MAPK8IP2, TBC1D16, FCRL1, ENSG00000255507, PTPN23-DT, TTC1, AC092120.1, LIPT2-AS1, AC092924.1,
LINC02042, RNU6-189P, YES1, SNORA84, EFCAB13, ENSG00000235408, ITGA10, ENSG00000227300, RSL24D1, ENSG00000258476, RBCK1, AL035691.1, RPL21P31, SYTL2, ASIC3, SNORD12B, DTX1, NEIL3, ENSG00000231991, RAB44, PPP2R3A, AL359397.1, CSNK1G1, AC092807.2, MCMBP,
ENSG00000271395, UNC13D, C5orf52, NUTF2P6, ENSG00000223804, LINC02236, CACNB4, EFNA1, MTR, ETFRF1, POU3F2, ARF3, ENSG00000255641, MSC, FUT5, TRBV20-1, ENSG00000235316, RNU5E-6P, ENSG00000276386, MEMO1, KCNK4, MSMP, CALCP, POLR1E, ENSG00000225981,
RPL10P15, LAMTOR1, NSMCE1-DT, MIR3195, MIR6871, LRP11, CACNA1D, AC123912.1, DNPEP-AS1, LATS1, LINC02242, LINC03143, FUCA2, UGP2, ECSIT, ENSG00000203441, HAR1B, RN7SL282P, LINC02280, LINC02166, JPT2, ZNF706, PLAU, MIR4733HG, ENSG00000227154,
ENSG00000253698, AC083900.1, ID2, RALGPS1, ENSG00000226412, RN7SL334P, AC004637.1, PSPH, KRT19P2, RGS5-AS1, IFT20, SEMA6A, RNU6-600P, KDM2A, AC022509.3, MARCHF10-AS1, TMCO5A, NSG1, SNORA11B, AC106875.2, IL15, AC020978.4, PYCR2, REPIN1-AS1, MIMS2,
AC243585.1, GPR166P, RNU6-1073P, HPCAL4, LOC101927269, UBR5, KHSRP, AC005908.2, FAM219B, SLC12A8, YIPF2, RHOQ, PIK3CG, AD000671.3, DNAH5, ZNF500, SCAMP1, AC019349.1, TNPO1P1, F10, LOC105372321, CSF2RB, CNOT6, ALDH16A1, UBE2V2,
CDK11A, GIMAP1-GIMAP5, SNORD36C, RPS7P12, TTC39A-AS1, WASL-DT, ENSG00000277922, LRRC59, ENSG00000234620, RNA5SP531, NFYB, ENSG00000227008, ENSG00000279069, AC106798.1, OR5AC4P, CCBE1, SPRR3, UBA52, ENSG00000281162, ZNHIT3, IL23A, ENSG00000280473, EEF1AKMT1, CT83, LRIF1,
CTNNA3, AL391097.1, FBXL9P, SYTL3, ATAD1, ENSG00000262691, ENSG00000279591, KCNE3, APOBEC3G, ADAMTS1, ENSG00000249237, ENSG00000279764, AP005329.3, CD19, ENSG00000253234, SMCO2, ENSG00000260440, ARAF, ENSG00000187103, SNHG19, ATP5IF1, HAS1, LRRC70, ENSG00000250400, HOXA10,
LINC01840, AL133297.1, OTULIN, HILPDA, HSDL1, EFCAB6-DT, ENSG00000271991, AL590068.1, SLC2A4, RNA5SP179, AMPD3, NUS1, IKBKE-AS1, AL354892.1, ENSG00000271040, TNFRSF13B, LOC107986822, HLA-DQA1, PREP, MT-CYB, AL022313.2, FAR2P2, FBXL14, GLDN, SNORA44,
CICP12, ENSG00000258859, MIR6070, ENSG00000242180, HDX, WASHC5, CACNB1, ENSG00000233727, ENSG00000263107, COL11A1, LYRM1, AC007679.1, CSF1R, AL138995.1, CTNNA1, CYP4V2, ERBB3, CCT6P3, KCNB1, ENSG00000204529, DDA1, CFAP251, IRS2, MAGOHB, EBF2,
AP001180.2, ENSG00000237879, NAIF1, RXYLT1-AS1, ENSG00000255949, AC006947.1, TEPSIN, TRAPPC13, PSME3IP1, BIK, ENSG00000228903, YJU2B, AC084116.1, SLC25A33, FBXO34, ENSG00000256725, CWC25, RPSAP57, CYP2B7P, FMNL1-AS1, ZNF33B, ENSG00000278009, DOCK5, PRRT4, ZNF785,
ENSG00000267199, CTBP1, SSUH2, RPL24P4, PCSK9, HIGD2A, TTC17, ENSG00000250455, RNU7-125P, RHBDL3, SOCS7, ENSG00000274006, ENSG00000279522, PPP1R3B, SOX21-AS1, CHGA, AC140118.1, ENSG00000273623, ENSG00000234816, ARHGAP26, RNU6-410P, LINC02293, ENSG00000260924, RNU6-210P, ZNF580,
CDKL5, AC107982.2, NIM1K, TPSAB1, ENSG00000277465, DEPDC4, LINC01779, BCL2L2, SOX6, ENSG00000239626, SDF2, TMEM147-AS1, FAM225B, FHIT, ADNP, PLBD1-AS1, ENSG00000257390, ZNF790-AS1, ARMC8, FMN2, RCN1, SNORA24, FDCSP, TEAD2, LOC124900334,
LOC101929609, AL355312.2, JTB-DT, GADD45A, ENSG00000264920, TRPC6, KPNA2, BTG3-AS1, DEF8, ENSG00000199975, RPL32P32, COX7C, PLAGL2, ALPK2-AS1, MIR204, AC023302.1, DAND5, PLSCR1, ENSG00000266086, MIR6792, LINC01397, RHOA, OR1M1, LUZP1, AL021707.6,
COX14, RPS7P4, AL109614.1, TIPRL, ASIC2, GHRL, ENSG00000221031, RAD51C, ENSG00000253688, SPATC1L, YWHAEP7, RAMAC, COXFA4L2, COL11A2, AGXT2, MRGPRF-AS1, TRPM4, ENSG00000258539, FHDC1, ATP5MF-PTCD1, ZNF526, MUC4, BAMBI, GSTP1, LPCAT3,
BMP7, THPO, RNF13, TMEM181, AC005392.1, NTAN1, MCM8, RNF223, ENSG00000227919, RNA5SP352, RWDD3, ERRFI1, ENSG00000224066, FBXL19-AS1, ZNF212, ENSG00000231841, RPL23AP11, JPT1, TMEM59L, AMOT, ENSG00000236957, GLIS2-AS1, AC025465.3, MIR4676, SNORA26,
ARHGEF26-AS1, ZNF445, AC020913.3, KIF3B, ENSG00000232065, ENSG00000257252, ENSG00000227141, ENSG00000278205, KIAA0930, BHLHE22, ENSG00000225487, ADGB, SLC2A3, AC087518.1, IGFBP7, ENSG00000236355, PBXIP1, PRDM7, IGHD3-16, KISS1, POP1, LOC101927572, LGALS9C, ABCC5, AC010530.1,
RECQL, LOC283299, SLC51B, AC104211.3, ENSG00000273432, SLC26A4, MRPS35, IAH1, RN7SL385P, NETO1, NFATC3, ALKBH4, COMMD1, OLA1, BDH1, HGSNAT, TAF9B, ENSG00000246095, LINC01657, NCAPH, LOC124905013, PCDHA6, ADNP-AS1, LINC00960, AC004054.1,
CDH24, AC026191.1, ENSG00000251427, ELMOD3, FKBP2, AC005606.1, IGFBP6, KCNK3, SIRAL2, AC008264.2, ENSG00000270917, ENSG00000204709, INPP5E, ENSG00000257720, C2CD4A, OSR1, ENSG00000249112, BLNK, ENSG00000176654, ENSG00000236816, CCND2, RSBN1L, SEPTIN4-AS1, ENSG00000272277, INMT,
LOC124906013, TIMP3, H2AC13, HPS6, ENSG00000266997, ENSG00000260714, AC007823.1, UNC13B, LINC01115, ENSG00000274381, SMG7-AS1, ENSG00000239763, PI4KA, PROCR, DKK1, PHIP, PDXP-DT, UCHL5, ZNF892, RNA5SP441, PTPRO, FAM174C, MAP7, DYNC2LI1, GANC,
PSMC5, AC018742.1, FLOT2, AC008734.2, SCHIP1, ENSG00000274769, NDFIP2, TUBGCP6, NMRAL1, C6, RPL23AP79, LCLAT1, ERG28, AL513323.1, SORBS3, AC129492.2, GOLGA6L9, RAC1, SLC39A9, ENSG00000279838, ENSG00000249249, ENSG00000266673, TIPIN, PCDH9-AS1, SLC9A1,
APBB3, ENSG00000213036, PLCE1, NKRF, EPS8, SNHG32, ACACB, GPR20, SERPINB11, FBXO42, MIR510, CA10, ENSG00000270708, FUS, LIFR-AS1, IGF2-AS, ITGAV, RNU6-433P, C10orf95, ORAI3, DR1, DGKE, MIR4449, EIF2AK3-AS1, LOC124907880,
RPL26L1, RNU6-563P, TM2D2, ENSG00000259421, AC020913.2, MTND2P40, RNY3P11, HLA-K, TRBV6-6, SLC16A12, DIAPH2-AS1, AP3B1, S100A12, CDR2-DT, TMEM126B, ICAM4, KMT5B, ZNF563, ENSG00000242162, TRBV28, ENSG00000259378, NPRL3, TSPYL5, PJA1, ENSG00000268589,
PSCA, KLHL18, OCIAD2, SNHG15, WDR38, MATN1-AS1, ENSG00000279268, RNF225, CFAP206, LINC01777, MTCO3P43, LOC391713, TSPAN32, SPOUT1, LINC02499, MAP1LC3B, CENPS, MGAT5B, B4GALT6, AC138932.2, ENSG00000238123, MIR302D, ACOT9, NR2E3, BCL2L10,
LINC02090, LINC00589, LOC124904039, DEPDC7, PPM1K-DT, ENSG00000249049, LGI1, GPR176, ENSG00000231071, ONECUT1, CCDC34, PPID, CCNO-DT, RPL31P33, RUFY2, COASY, RPL12P39, ENSG00000257800, PKMYT1, GTSE1, KCTD20, MYO5B, ENSG00000255166, NBPF1, ARHGEF33,
ENSG00000258802, PALD1, ENSG00000233805, BAHCC1, ENSG00000274396, LOC124900402, AC132938.1, IDI1, AKAP17A, DDX3Y, KIAA0586, SMIM10, ENSG00000260275, PIWIL1, EIF5A2, MRPL43, ZDHHC5, KRT18P65, CSNK1G2, ENSG00000279619, ENSG00000223768, ENSG00000240477, RASGEF1A, SLC36A1, AC012358.3,
TMEM150C, ENSG00000268938, SNORA71A, ENSG00000233613, COPB2, OSCAR, CKB, LRIG2, AC006482.1, LOC101928557, ENSG00000237749, ENSG00000206145, CCL27, ENSG00000283084, ZNF606-AS1, RNA5SP334, AC079584.1, RPS28, DSE, MTND2P5, MSANTD2-AS1, SLC17A9, LOC101926907, EFCAB10, PERM1,
LINC01956, ENSG00000280277, DLX2-DT, SYNGR1, CREB3, ESF1, SUSD3, ALDH1L2, MIR619, H3P34, C12orf43, SLC37A4, ENSG00000218574, AP5Z1, THOC5, FLVCR2, SH3PXD2B, AL512598.1, POFUT4, SH3BGRL, RN7SKP222, TMA7B, IGHV1-18, TKT, LOC646804,
AP3S1, PGPEP1, TLK1, GPR27, SRRM1, RPSA, MAGI3, ENSG00000259953, TMEM214, ATP5PB, AC009163.1, PAQR5-DT, LRRC72, DTNB, ENSG00000230695, PIP5K1C, TMEM218, ZDHHC13, AC011731.1, ENSG00000277611, AC112220.2, INTS6L, ENSG00000250727, ACTR3C, LINC02055,
LTBP4, ENSG00000205579, UQCRQ, CXXC4-AS1, AC136489.1, RNU4-59P, FKBP10, ENSG00000197692, COPB1, MIR2117HG, ENSG00000254843, ZNF771, AL049836.2, AL031775.1, ENSG00000224361, TWF2, ASCL4, AC020910.5, DPH3, ZNF14, PCNX3, ZFP42, KCNC3, CAMK1G, OR51M1,
HAND2, NIBAN3, RN7SKP192, SOD3, AC093484.4, HNF1B, AC245884.9, AC079328.2, ZNF502, MIR4799, TRIM80P, DNM3, SCNN1G, PNLIPRP1, ENSG00000244065, PGM5P2, AC002128.2, MTSS2, KU-MEL-3, PTK7, TNFRSF9, LOC107984010, MZF1, HYCC2, KIF16B,
ENSG00000266527, TRPM3, SCTR-AS1, PRDM14, PSMD7, ENSG00000254199, RAP1GAP2, AL160411.1, ALKBH5, GGA1, GNMT, AC011462.4, LRRC37A11P, SNX18, AL731533.1, UBASH3A, NYAP1, MROH7-TTC4, GABRP, AL049775.3, ENSG00000232046, AC104564.3, RASSF6, RAB42, PPP1R35-AS1,
LOC105373953, RNY4P29, MUTYH, MED4, ENSG00000280387, RPL10P8, ENSG00000214646, HSD11B2, ENSG00000270435, NELFA, ENSG00000272762, AL157392.5, ENSG00000227383, MRFAP1L1, ARCN1, ATP6V0E2-AS1, TMEM14A, RBPMS, GUCY1A2, TUBB8P4, ENSG00000234562, BOC, TIRAP-AS1, TRGV1, KIF13B,
MIR5093, ENSG00000260584, ZNF395, TTLL12, RN7SL3, CNOT7, ME2, ENSG00000282950, MAB21L3, MIR7848, CRYBB2P1, DLX1, GEMIN7, PRKCSH, CACNB3, RGS2, NALT1, AC234917.1, MYH3, CACNG7, DSCR8, EEF2, CNTF, GPATCH2, AP001469.2,
RPAIN, FMR1, MIF4GD, APOBEC3A, AC004946.2, THAP10, CPA1, ZMYND12, MSH3, AC110011.1, MTLN, NUDT9, HS6ST3, CHUK, LOC124901995, MIR615, TBC1D8, RPL39, ZDHHC19, CEP89, NAV1, ADD2, NTRK3, MAD2L1BP, LINC00106,
AP1S2, AC004160.1, NPLOC4, AP001120.1, ENSG00000265451, ENSG00000249421, ENSG00000254433, HEXB, ENSG00000274293, ENSG00000233766, STAG3, DSCAM, AL121895.2, SKOR1, NSUN3, ENSG00000227425, RAB11FIP5, ENSG00000270699, CRYGN, TCAM1P, MIR5695, GSEC, NOG, UGT2A3, ENSG00000279983,
EIF3KP1, TEX26, ENSG00000259675, CHRM1, DNAJB6, CNGA4, MYH9, CMIP, SRSF10, TRBJ2-5, AL136295.2, KRT8P41, RWDD2A, HCFC2P1, WIZ, ENSG00000253395, ZW10, AC005332.4, LOC101927661, EXTL2, SERPINA5, GASK1A, KCTD12, PDPR2P, CDCA8,
ENSG00000242683, LOC730338, AC126175.2, PRSS36, ENSG00000258774, MIS18A, ENSG00000226747, EED, SRGAP3-AS3, TMEM63B, AL355075.3, HNF4G, CDADC1, AKR1A1, SVBP, SNORD57, HEXIM1, ENSG00000281760, KIF9, AC004148.1, MIS12, RPL30P6, PDP2, ENSG00000271849, FANCD2OS,
ZNNT1, ENSG00000253390, COMMD5, LGMN, ENSG00000242073, ENSG00000269514, MEX3D, FARS2, ENSG00000233885, CHRM1-AS1, TBK1, SOX7, TRAJ30, ENSG00000145075, MESD, LINC01990, AC005789.1, CRISPLD1, AC104758.4, UBE2WP1, ENSG00000176998, CFAP299, MIR128-2, ENSG00000270393, AC008894.1,
ENSG00000228958, SEC24D, VPS35L, MYO5A, FXYD6-FXYD2, OST4, MIER3, ENSG00000279149, C1orf54, ENSG00000226352, AC127029.2, MAX-AS1, WNT2B, PLAGL1, ENSG00000266501, POLM, PDIA2, TFPT, IGKV6-21, MEIS3, ENSG00000255093, ADAMTS17, C19orf25, ORC4, AL121790.2,
RPL37P18, ACTR1AP1, AC124066.1, AP003555.1, GNL3, HCAR2, RPS13P4, AC109462.1, CCT2, ENSG00000227790, ENSG00000261202, AC084036.1, ENSG00000231802, ZNF473, PEX13, ENSG00000218748, AC084125.4, NTS, ENSG00000254812, RIPOR3, AC136443.3, LOC105375523, ZNF681, GTF3C4, AC012181.2,
ENSG00000226213, TP53INP1, ZNF536, AC011257.1, MED19, MCM5, AC073476.4, SCDAL, TSN, RNU6-1281P, Z82244.1, ZNF276-AS1, RPL34P13, ZIC4, TEX19, ARHGEF4, ENSG00000224896, EFR3B, TTBK2, ZNF257, AL031848.2, PKMP3, SAFB, MYO1D, AC104458.1,
MLLT3, MIR4672, ENSG00000256292, ADGRA1, TRAJ9, CTSL, SH3BGRL3, FAM3D, SPNS1, CFAP46, MAMDC4, ENSG00000246560, PCBP1-AS1, H3P41, PRKAR2A, PDZD7, NHERF4, SAR1A, 7SK, SULT2B1, RNU6-938P, ENSG00000261831, SCCPDH, USP33, MSI2,
CFB, CUL1, AP005273.1, VTI1B, PUF60, REL-DT, AC020905.1, PLXNA2, MLPH, RIN2, IL36G, SF3B2, VEGFA, U2SURP, AMH, LOC127814295, MRPL57P7, RPS20P33, VPS33A, ENSG00000272601, DKC1, USP39, BBS2, MTERF1, XKR8,
ENSG00000268729, PCDHGB6, GLIPR1, UPF1, FPGT-TNNI3K, ENSG00000260641, RNU6-794P, NPM2, HTR1E, SMYD4, ENSG00000235035, NFKB1, MIR4448, ENSG00000280217, NCKAP5L, BMP8A, GOLGA2P10, ENSG00000254789, ENSG00000235797, KRTAP5-14P, GFPT1, KRR1, FFAR4, KARS1, JPH1,
SCAT1, ENSG00000234142, H2AX, IKZF2, SSBP3, PDCD5, CCDC14, NDUFC2-KCTD14, GLA, SRP14, MAP3K3, MTCH2, GNG2, FLJ30679, ENSG00000233367, CEP43, AL050343.2, LOX, ENSG00000278952, ENSG00000271284, ABR, PAIP2B, POLR3G, ENSG00000253810, ENSG00000175841,
AC025766.1, PSMG2, LINC02764, AC027031.2, TRAV12-2, COX8CP1, MIR4435-2HG, RNU4ATAC11P, AL928654.2, CST4, AC037486.1, ENSG00000279699, ENSG00000278077, KLF13, KIRREL3, ARL2, NEB, LINGO1-AS3, THBS3-AS1, AC023906.3, LOC101929270, ENSG00000247049, MIR2053, NNMT, AC114803.1,
SNORD27, ACAT2, SYCE1L, MEF2C-AS2, PPP4R3C, HOTAIRM1, ENSG00000258179, MIR7977, ENSG00000269590, BTN3A3, ENSG00000279125, AC087742.1, AIRE, MRPL35, MIR6776, SLC6A3, ARHGDIA, H2AC4, ENSG00000241228, RRBP1, PGAM2, DNAAF5, AP003181.1, GAB1, LOC105371508,
MBOAT7, ZNF384, BCL7B, LOC105374088, RIOX2, ENSG00000279196, ZNF285, HCFC1R1, PAQR5, ENSG00000236888, RSAD1, ATP5F1E, NEXN-AS1, DBNDD2, ENSG00000238188, UNC13A, AGPAT1, POLE4P1, ABALON, NDUFB2-AS1, UGCG, AC119424.1, ENSG00000187653, CRHR2, LOC124904634,
LOC124900209, RFTN1, ENSG00000231160, ATRX, PMS2P4, FBXW2, CEBPB-AS1, RNU1-62P, OR2U2P, SNORD48, KDM2B, OSGIN2, ENSG00000252296, SLC35A5, MAPK13, ROSSALIND, RPL7AP34, GPR161, MIR545, MTG1, TRBV2, KLK8, ENSG00000108442, RBM42, RNF38,
TPD52L2, ZDHHC20, CXXC1, AC092747.1, LRRC9, ENSG00000245694, ENSG00000243832, GALR3, TM9SF4, LARP7, LITAF, ENSG00000223006, AL512604.3, L34079.3, GNS, LGALS13, ADCY8, PRAME, BOD1L1, SMG9, DMAC2, ARGLU1, FOCAD-AS1, WARS1, SLC66A3,
ZYG11B, PKM, RELL1, EPCIP-AS1, AL157414.1, RAET1M, AC016027.1, MYBPC2, JADE3, SLC71A3P, AKAP7, RIMKLB, ASTN1, AL136501.1, CDK6-AS1, AC100848.1, R3HCC1L, SYK, PTMS, MIR499B, SLC35D3, RPL31P24, MAP3K4-AS1, UIMC1, LINC02411,
ENSG00000234721, GOLGA3, SLC39A10, ENSG00000280152, MFSD2A, SERPING1, NDUFS2, GDF3, PPM1D, PIK3R2, GBP1, ENSG00000269945, SMCO4, ENSG00000279362, CRLF3, ABO, AL157832.2, PHPT1, ENSG00000227706, ENSG00000185168, ANKRD13A, DHRS4, AL161668.1, AC074044.1, PTRH2,
UBA2, ENSG00000280530, ENSG00000278980, ENSG00000255159, ATG2A, LINC00538, ENSG00000237139, ENSG00000279394, FAM53B, SKP1P4, AC005519.1, TRAJ44, PRR3, PRMT2, CCDC71L, AL157888.1, HSD17B7, SMURF1, TRAF3IP2-AS1, G6PC3, XXYLT1, ENSG00000197943, TMC5, LOC124904983, LOC124904631,
MIR4259, LINC02265, XAB2, DEFB116, RABGGTB, GNA14, LY6D, CHD2, CEP170B, ZBTB3, ENSG00000245261, LOC100288416, LINC02168, ENSG00000276179, RPL23, PSMD8, IFI35, PANK3, PTPRD-AS1, RPS4XP10, WDR83, ENSG00000262583, ENSG00000280367, ADSS1, ARL6IP5,
MIER1, REX1BD, LARP6, GLULP4, HNF1A, NR2F1-AS1, SAXO5, ENSG00000267282, ZNF431, HDAC11-AS1, ENSG00000215034, NAPA, WDR64, LOC100419977, AL359764.1, RN7SL293P, SEC24A, LUCAT1, CCDC97, AC068234.3, TEX9, KLF3, LANCL1, RNA5SP392, ENSG00000238066,
DHX34, RN7SKP37, AC123595.1, ENSG00000254456, NXPH1, LOC105374655, MORN1, NDP-AS1, LOC124900179, U2SURP-AS1, ENSG00000277466, CENPH, MIR3131, TRBJ2-2P, LY86, TEKTIP1, NBR2, UBE2V1P4, RPL34, ENSG00000271180, FGF17, C1orf116, RN7SL446P, NACA, KRT18P68,
USP1, SHCBP1L, BOK, PHF21B, CALCB, ENSG00000277112, NOMO2, ENSG00000274265, ENSG00000220960, LIMK2, ZBTB41, HCFC2, EEF1G, CENPC, CTF1, RECQL4, MDC1-AS1, ATF6, MPHOSPH9, E2F8, SLIT3, IER5, KCNJ15, PLEK, ISCU,
HMMR, C18orf32, TMED5, ENSG00000215905, CRELD2, KMT5C, MIR4733, TPRG1LP1, ESD, ZC3H12B, FDX1, UNK, ZFP36, U8, ELOA2, ADCY6, MRI1, LINC01280, GPR173, RCC2-AS1, RPL6P30, SYNPO2L-AS1, CNOT11, MYOF, CLK3,
FERRY3, ENSG00000249846, MOAP1, GRIA4, LAMC3, VENTX, TMEM91, ENSG00000267395, LINC02323, PIGO-AS1, TMEM138, KIF18B, LEMD1-DT, PLET1, AS3MT, GPATCH8, MOV10L1, YTHDF3, SNORD114-9, KCTD8, IFT172, ENSG00000282975, ENSG00000204055, DRAP1, ENSG00000277583,
LINC03002, HCRT, ANKRD13C, LOC124902897, CSTF3-DT, ENSG00000228056, LINC00869, TPM1, RALGAPA1, SAA4, PAMR1, DCPH1, APLP2, CLASP2, CAPN3, NGEF, TNFRSF10A-DT, MIR300, ENSG00000256540, S100A3, ENSG00000229608, ACSBG1, RPA2, KCNH3, LINC01093,
AC097358.2, ENSG00000271315, DENND5B, ENSG00000249664, SNORD83A, ENSG00000197182, AL162426.1, SNAPC5, MIR1322, TJP1, KRT19, CARD11-AS1, C17orf114, SIPA1L1-AS1, FAM171A1, TEX38, SACS, NACC1, FUBP1, SNORD21, AKR7A2, ENSG00000273433, PRKCI, ENSG00000230731, HECTD4,
MIR1-1HG, GLB1L2, MUCL1, VIM-AS1, TBX5-AS1, RBFOX2, BAALC, AC104640.1, RN7SL680P, AC060766.4, SARM1, DOP1B, STOX1, NFE2L3, ENSG00000254367, MIR3945, EFCAB14, GNA15, FBXL5, SCARNA3, ANXA13, LY86-AS1, FBXO17, CXorf65, MIR4486,
BX323046.1, TXNRD1-AS1, FKBP3, PPDPFL, KEAP1, SLCO5A1, BFSP1, ENSG00000261691, C11orf58, LINC01605, PAX2, DPH5, CNPY1, FRA10AC1, SRA1, RNU6-454P, AC103794.1, WBP4, TLR5, B4GALT1, AC242988.1, STARD4-AS1, ZNF541, HMCES, AL645941.3,
ENSG00000267174, MIA3, ADAR, ENSG00000225398, SPAG8, ZFAT, ENSG00000254543, WNT1, MTND4LP12, MIR4690, VSIG1, KIF21B, ENSG00000273701, ENSG00000259130, SYVN1, LOC101927018, CYP2C8, KRT34, TRNAU1AP, SNORD13P3, TAF1A, NDUFA6-DT, SMPDL3A, IL6, RNF157-AS1,
AL356299.2, CLDND1-AS1, ENSG00000256494, AL136360.2, SNX21, BBIP1P1, ENSG00000255642, RPL7P50, LUM, MIR7-2, ENSG00000236200, VPS26A, AC105105.4, LINC01003, LOC105378305, AC069287.2, ENSG00000234784, MIR6089, GALNT18, AC092468.1, ENSG00000267334, LAMA4, ENSG00000267120, ERFE, TMEM145,
PITPNC1, APOL4, DNASE2B, GOLGA1, TLNRD1, CALM3, AL135924.2, ENSG00000203706, MDFI, SALL2, EIF4E1B, NAGPA, ENSG00000233183, LOC100507250, AC009041.1, AC133919.2, JOSD2, GRB7, AC010737.1, PRMT5, PTPRN2, ARAP1-AS2, ENSG00000229473, ZNF280D, FAM168B,
ENSG00000279742, HMG20A, ABCC4, ZSCAN20, MIR128-1, ENSG00000215838, CD8A, LINC02018, PLP2, ALDOA, MTCL3, LMNTD2, GAMT, CHRNA6, PLCB3, RMI2, SNRK, MAD1L1, NOTCH2P1, LINC02877, ZNF559-ZNF177, CCDC117, RRP8, ZP3P1, H3P4,
UBE4A, RIMS2, SNORD35A, EIF4A1P7, ENSG00000264341, KDM1B, PXDC1, ZNF503-AS1, ENSG00000197582, HTR1F, ENSG00000259475, AC016405.2, SERHL, CEP192P1, AZIN1, LOC100419318, MAP3K15, ZCCHC24, CCDC138, AC105177.1, CREB3L1, AC009269.3, SLC4A3, ENSG00000215096, TSPYL6,
CCIN, LOC105378289, AC131009.3, ZNF446, ENSG00000260148, RPL34P18, LOC105374796, MIR3939, AC015802.3, HBM, CYP51A1-AS1, AC007671.1, ATP5PD, YEATS4, RNU6-970P, ENSG00000258244, FDFT1, SAMD14, AXDND1, ENSG00000221562, LINC01101, THAP12P3, BBX, DHX16, RPL39L,
DRC3, FBLP1, PWP2, ENSG00000273998, ENSG00000248375, SLC4A8-AS1, FBXO8, VWCE, ENSG00000235200, ZNF518B, DMP1-AS1, GSAP, STIM2, ZNF232, C7orf57, POLD2, PGD, DCAF12, CALN1, ASF1B, LINC00283, RAB11A, ZFAND6, MKRN3, LOC124900469,
AC009163.7, SLC35D2, AC016526.4, ENSG00000280303, STEAP2, HEPH, CYCS, MAGEB2, AL157400.5, EIF5, CFAP298-TCP10L, RGS6, AC119396.1, ID1, CLDN4, RPL34P10, MIR3929, SMIM29, ENSG00000279806, AC026108.1, MIR5690, KIAA1549, EID3, ANKRD28, LCMT1,
ENPP3, NT5C2, HCG20, NOL9, AC007036.3, SH3RF1, SYMPK, ENSG00000259619, H2AC11, CEP104, AC008083.3, RPS15, CXCR4, UPP1, SLC13A4, AL133396.2, ENSG00000257991, RN7SKP223, PIBF1, METTL18, ROBO3, GOLGA6A, XPO4, AL357314.1, ENSG00000226859,
ENSG00000220347, MRPL32, AC110769.1, ULK2, ADD1, MIR4281, NFATC2IP, CSGALNACT2, HLA-B, ENSG00000228328, MIR583HG, ENSG00000232220, PEX1, ENAH, RPS4Y1, ENSG00000269737, PNPLA2, MIR3185, LYPD6, ENSG00000232920, KCNJ2-AS1, RNU6-89P, LRRC2, LDAH, SELENOK,
LOC105374971, LAMB4, ENSG00000239899, MIR5588, PRSS33, ZBP1, MIR6879, LRRC58, LINC01104, RBM3, PTGES2-DT, MIR938, SVEP1, RNU6-1129P, GPC5, SFT2D2, SGCA, ELOA-AS1, MTND5P23, ELMO1-AS1, KIF22, ATG12, DNAJC17, SELENOH, RN7SL452P,
TUBE1, MYH9-DT, AL391262.1, PDE3A, CD109-AS1, GSKIP, CARD8-AS1, NANOS2, JMJD1C-AS1, AC004870.4, ENSG00000228624, ACSL1, ENSG00000236278, ENSG00000279965, CEP131, GUSB, LINC00850, ZSCAN2, PIGN, MTND1P15, EXOSC4, MIR3936HG, ENSG00000254854, RPS2P46, ZBTB45,
LINC00570, LDB3, ZKSCAN8, ENSG00000231566, PCP4, ENSG00000206549, TDH, ENSG00000254119, ENSG00000212127, TMEM184A, AC078929.1, ENSG00000225118, ENSG00000234350, TAF1A-AS1, NINJ1, U62317.1, LOC124903037, HACE1, GNG12-AS1, LOC124900311, SOAT1, ENSG00000235420, ENSG00000239280, C11orf65, GTF2IRD2,
LYG2, ENSG00000235045, CYGB, MIR3187, WDR20, HABP2, DOCK6, ENSG00000230289, KNSTRN, NEURL1B, FBXO7, HSDL2, ENSG00000258957, ZNF333, ABL2, SEPTIN6, PEX11G, UBL5, ZNF20, MCM10, ENSG00000227198, AC093620.1, C2orf15, ARID1A, ENSG00000263020,
LOC105379311, MBLAC1, H2AZ2, AC007879.3, INSIG1, CSNK2A2, IL19, PLA2G10P1, LINC03146, LOC105372187, FOXK1, SLC25A12, ENSG00000267383, IARS2, RNA5SP158, C1orf21-DT, NOB1, ENSG00000184220, ITFG1, KLF7, ARMC6, ENSG00000229365, LOC124904441, COL24A1, MYZAP,
YIF1A, BCKDK, AL356652.1, RNA5SP480, BTD, ZC3H3, ENSG00000244585, FSTL1, SASH1, ELF5, LINC02899, TFIP11, KDSR, ZBTB22, ADAMTS19, DACT3-AS1, RNU11-3P, FLAD1, LINC02404, BIRC5, DAB2IP, AP001269.4, ABCG1, MIR30D, ENSG00000235888,
ORC3, PLEKHB1, ARL10, SNORD18B, CEP20, AC138466.1, LENEP, ENSG00000239544, RPL36P10, GALC, ENSG00000259546, LOC105375924, AL121759.2, CYP3A7, CPA4, MORN3, RHPN1, MIEF2, ENSG00000250349, LACC1, ENSG00000281641, AC012306.2, ZNF557, ENSG00000250099, TMEM221,
PFDN4, FSHR, PITPNM1, AC010525.1, AC005225.2, MIR4491, IL4R, TCF7L1-IT1, DSC2, MIRLET7D, AC239799.1, LINC02506, GIT1, REV1, RN7SKP152, RNA5SP140, RBM47, SUPV3L1, DHDDS, LUZP4P1, TIMELESS, PPEF1, OR8B12, RNU6-539P, LINC00102,
NAF1, RN7SL502P, VPS50, CLTA, RTN4IP1, CCNP, BEND7, SP2, AL117378.1, STMND1, ENSG00000261227, AC090425.3, SNORD63B, SRGN, KMT2C, ANXA8L1, ENSG00000258256, AC074327.1, ASNS, HSD17B10, ABCD2, ESYT3, AC078802.1, HBD, NPC1,
NR2F1, ENSG00000257497, ASB7, SNX31, ATF2, POMP, RNU5E-4P, LINC01559, H2BC4, MRPL46, BTNL8, ENTPD1-AS1, AC093591.2, ENSG00000270868, SNAI2, B3GNT9, HHATL, ELOVL7, RNA5SP354, CCDC175, SLC27A1, TXNRD2, AZI2, SELENOP, ZZZ3,
NIPAL3, AL136361.1, GEMIN8, MCMDC2, GALK1, STARD13, H2BC15, GPX8, AC105935.1, TRAJ28, SMIM10L1, ENSG00000235371, ENSG00000283208, PTPN23, DPP3, ZNF304, ZNF440, IFI44, AC022916.1, NTMT2, CCDC191, ENSG00000279489, MIDEAS, PAFAH1B1, LY9,
BCAS2, CDH2, RPRML, FGFR4, ICAM1, HTR7P1, ENSG00000231167, CAMK2G, ARID2, PRR36, DCAF17, MFAP4, AL022315.1, ARNT2-DT, PSMB5, HIPK2, ENSG00000258082, VPS37B, MEMO1P4, FAR1, PROM1, CDCA4, ENSG00000271099, PRKCZ-AS1, MIR3978,
RNU6-657P, RN7SL684P, PSTPIP1, LRTM2, RPGR, ENSG00000279372, MIR1915HG, LINC00667, CHMP7, SAYSD1, DTYMK, PREX1, LEAP2, AKIP1, MIR3165, RMDN3, ENSG00000279093, BHLHE40, WHRN, ZNF22, NELL1, MRPL20, SLCO4A1, SNORD73A, REM2,
ENSG00000256044, AL627230.2, ALG3, PCBP4, IL23R, RNU4ATAC18P, SNORD4B, PLK2, FMO4, MAPK7, SCD5, ZNF236, RENBP, AC233992.1, AL513412.1, SAP30, UPB1, RN7SKP270, PIP4K2A, ENSG00000257624, AL390294.1, TFGP1, MIR4521, ENSG00000260774, MIR145,
PLPPR2, QSOX1, MAMDC2-AS1, ENSG00000237234, RN7SL445P, PPP4R2, HM13, FILNC1, MED28, ENSG00000255552, TRIM62, AC092138.1, SF3B1, LINC01014, HMGN4, TMEM269, TRBJ1-4, FILIP1, ADAMTS9-AS2, VWA2, FAM149B1, IRS1, PTGR3, GASK1B, ZNF195,
LINC01347, OR2T8, RSBN1, RAB25, ENSG00000241767, RPL31P50, SNORA62, VSTM2L, ENSG00000281548, MICA, UCHL1-DT, ARL8B, NFIA-AS1, WASHC3, ENSG00000237193, PTAFR, ENSG00000250432, PPP2CA, MIRLET7A1, GYS1, MAGI2, HOXA5, CHRM3-AS2, LOC105369187, EDARADD,
ENSG00000251623, CDC73, LOC101928499, UCHL3, ZNF93, ENSG00000212528, NAE1, EIF4E, LDHC, LOC124900555, PIGV, AC005845.1, LINC00513, ENSG00000251685, ITGB2-AS1, UBE2Q2, ENSG00000236617, AL049780.2, HPN, FAM53A, ENSG00000256007, ENSG00000278144, KBTBD12, KANK3, HELZ2,
GXYLT2, ENSG00000223724, ENSG00000178081, CPNE7, RNU5F-7P, AC005618.1, PNN, MSLN, NPHS1, PAX7, RTP4, PTH2R, FBN3, MCM4, ENSG00000254552, WBP1, MFAP2, KCNJ11, IRF5, EFTUD2, POLE, NFATC4, ENSG00000230820, MX2, HIGD2B,
PHF1, TRIB3, ENSG00000203804, AC091173.1, ENSG00000237586, ENSG00000220378, COQ8B, EZR, ZMYM1, ENSG00000258537, FBXW9, RNU6-951P, SNORA1, EBAG9P1, STAG2, RACGAP1, ENSG00000274836, RNU6-1013P, CA5BP1, RPS27AP4, ZNF251, AC011450.1, GJD2, TSPO2, GPATCH3,
RAB3IP, FSD1L, RGS22, RNA5SP178, GCHFR, ELOB, AC079336.4, AHCYL2, SLCO4A1-AS1, ENSG00000205754, CPSF7, LOC124900188, TERF1, ZFP1, C1S, TPK1, MIR5683, ENSG00000236255, AP006748.1, SLC25A45, ZC3H18, ENSG00000233860, RNU1-123P, ARHGAP28, ZSCAN23,
PACS1, RNU7-159P, PKD1, USP11, ENSG00000230457, AL365205.3, ENSG00000267142, CYCSP55, LINC01108, AC012213.2, L1CAM, NFAM1, SIRT5, AP5B1, AC017100.1, ENSG00000248092, ZNF628, ADAMTS3, SMARCE1, SYDE1, LINC02289, LINC01356, LOC100289479, SMIM23, MED22,
AOAH-IT1, RSU1P3, ENSG00000223401, ENSG00000260170, UGT2B28, AC004584.1, UNC80, ZNF528-AS1, ADI1, TOMM5, SLC45A3, TMED9, TTK, COL7A1, TMEM60, RLIMP1, USP6NL-AS1, PHOSPHO1, GALNT3, SLC37A1, ENSG00000239706, MIR548H5, EVI5, RASGRP1, POMT1,
ENSG00000264300, ENSG00000248337, LDLRAD2, ENSG00000256637, ENSG00000235522, RETN, AC008080.2, RASGRF2, PRICKLE2, RNVU1-1, HIST1H3C, FAM221B, CLBA1, ENSG00000225807, CHRNE, ENSG00000267335, DYNC2H1, GMDS-DT, RNU6-930P, USP18, SNORA80E, ENSG00000273270, ERICH5, PPP1R10, ENSG00000253924,
EBAG9, PPME1, LRRK1, DPM3, ATXN7L3-AS1, BRAT1, ZMAT1, ALG14, LOC105374235, HRG, ENSG00000270228, FANCB, ENSG00000258776, ENSG00000278151, FOXK2, AC005840.2, C9orf163, AC133550.3, CBX3P10, RPLP0P2, ZNF100, CDC14A, LINC02843, MIR302C, CYP2C9,
FGD3, F11R, CFL2, CXCL11, SLC9C2, GFUS, PTPDC1, ENSG00000274414, HOXA2, ENSG00000229911, COX6C, RBP2, FLVCR1-DT, ENSG00000221857, PHF20, ENSG00000283625, EHD2, RN7SL560P, HCP5, SERAC1, SPINK2, NEK2, ENSG00000230500, CAP1P2, FAM86JP,
EOLA1, ACAP2, ENSG00000251583, IQGAP2-AS1, SNHG4, CCDC159, C10orf71, ZFX, BMS1P4, ENSG00000264373, ENSG00000259115, ENSG00000228918, ENSG00000280298, MIR5682, IQSEC3, C5, PCBP2-OT1, ARPP21-AS1, DUSP8, ESPL1, ENSG00000230310, CSTF1, DENND2B, AC017048.3, ENSG00000258973
